inorganic anion transmembrane transporter activity (GO:0015103)
Danio rerio, FishEnrichr library GO Molecular Function 2018

Set type: genes annotated to a Gene Ontology molecular function

Genes (22):
aqp10a, aqp3a, aqp3b, aqp9a, aqp9b, cftr, si:ch1073-100f3, si:ch211-117c9, slc25a10b, slc25a14, slc26a1, slc26a10, slc26a11, slc26a2, slc26a3.1, slc26a4, slc26a5, slc26a6.1, slc26a6l1, slc4a1b, slc5a5, xpr1b
